Signature: Lymphoma_Qiu03_12genes
Species: Homo sapiens
Database: GeneSigDB
Description: Table 2a Specific gene expression profiles for low-risk ALL and different ALL subgroups
Tissue: Lymphoma
Study organism: Human
Platform: Custom cDNA Array
Source paper: PMID 12970791, Table2a1

Genes (10):
- BAALC (BAALC binder of MAP3K1 and KLF4)
- IFIT1 (interferon induced protein with tetratricopeptide repeats 1)
- IFITM2 (interferon induced transmembrane protein 2)
- FLT3 (fms related receptor tyrosine kinase 3)
- LBH (LBH regulator of Wnt signaling pathway)
- TOPORS (TOP1 binding arginine/serine rich protein, E3 ubiquitin ligase)
- BACH1 (BTB domain and CNC homolog 1)
- DDX5 (DEAD-box helicase 5)
- H2BC19P (H2B clustered histone 19, pseudogene)
- GLIPR1 (GLI pathogenesis related 1)
